# perikaryon (GO:0043204)

Organism: Mus musculus
Source: miEAA, GO Annotations indirect mature

microRNAs (183):
mmu-miR-669c-3p, mmu-let-7d-5p, mmu-miR-3085-3p, mmu-miR-1955-3p, mmu-let-7b-5p, mmu-miR-582-5p, mmu-miR-3082-3p, mmu-miR-324-3p, mmu-miR-466d-3p, mmu-miR-129-5p, mmu-miR-125a-5p, mmu-miR-155-5p, mmu-miR-3064-5p, mmu-miR-301b-3p, mmu-miR-297a-5p, mmu-miR-3112-5p, mmu-miR-3074-2-3p, mmu-miR-152-3p, mmu-miR-206-3p, mmu-miR-339-3p, mmu-miR-381-3p, mmu-miR-132-3p, mmu-miR-802-5p, mmu-miR-677-5p, mmu-miR-3473d,
mmu-miR-377-3p, mmu-miR-466i-5p, mmu-miR-99a-5p, mmu-miR-466l-3p, mmu-miR-466n-5p, mmu-miR-1892, mmu-miR-7b-5p, mmu-miR-30c-5p, mmu-miR-466l-5p, mmu-miR-3097-3p, mmu-miR-143-3p, mmu-miR-17-5p, mmu-miR-694, mmu-miR-344d-3p, mmu-miR-340-5p, mmu-miR-1b-5p, mmu-miR-3967, mmu-miR-467f, mmu-miR-673-5p, mmu-miR-3473c, mmu-miR-27a-3p, mmu-miR-190a-5p, mmu-miR-466q, mmu-miR-669m-3p, mmu-let-7e-5p,
mmu-miR-30a-5p, mmu-miR-297b-5p, mmu-miR-3572-3p, mmu-miR-3470a, mmu-miR-181a-5p, mmu-miR-466o-3p, mmu-miR-27b-3p, mmu-miR-1912-3p, mmu-miR-1a-3p, mmu-miR-466f-3p, mmu-miR-1943-5p, mmu-miR-204-5p, mmu-miR-331-3p, mmu-miR-543-3p, mmu-miR-297c-5p, mmu-miR-539-5p, mmu-miR-344e-3p, mmu-miR-218-5p, mmu-miR-202-5p, mmu-miR-26a-5p, mmu-miR-378a-3p, mmu-miR-1960, mmu-miR-1968-5p, mmu-miR-124-3p, mmu-miR-19b-3p,
mmu-miR-23a-3p, mmu-miR-467g, mmu-miR-324-5p, mmu-miR-127-5p, mmu-miR-495-3p, mmu-miR-3102-5p, mmu-miR-592-5p, mmu-miR-431-5p, mmu-miR-30e-5p, mmu-miR-466a-3p, mmu-miR-10b-5p, mmu-miR-376b-3p, mmu-miR-122-5p, mmu-miR-669d-5p, mmu-miR-709, mmu-miR-337-3p, mmu-miR-23b-3p, mmu-miR-203-3p, mmu-miR-706, mmu-miR-1936, mmu-miR-5101, mmu-miR-9-5p, mmu-miR-151-5p, mmu-miR-3089-5p, mmu-miR-362-3p,
mmu-miR-470-5p, mmu-miR-3074-5p, mmu-miR-99b-5p, mmu-miR-24-3p, mmu-miR-148a-3p, mmu-miR-1195, mmu-miR-223-3p, mmu-miR-10a-5p, mmu-miR-466i-3p, mmu-miR-717, mmu-miR-100-5p, mmu-miR-452-5p, mmu-miR-503-5p, mmu-miR-125b-5p, mmu-miR-33-5p, mmu-miR-136-5p, mmu-miR-690, mmu-miR-712-5p, mmu-miR-329-3p, mmu-miR-466g, mmu-miR-697, mmu-miR-92a-3p, mmu-miR-344f-5p, mmu-miR-541-5p, mmu-miR-362-5p,
mmu-miR-872-5p, mmu-miR-410-3p, mmu-miR-3103-3p, mmu-miR-804, mmu-miR-148b-3p, mmu-miR-34b-5p, mmu-miR-5121, mmu-miR-1942, mmu-miR-124-5p, mmu-miR-128-3p, mmu-miR-466d-5p, mmu-miR-200c-3p, mmu-miR-669e-5p, mmu-miR-3100-5p, mmu-miR-384-5p, mmu-miR-425-5p, mmu-miR-129-2-3p, mmu-miR-466n-3p, mmu-miR-129-1-3p, mmu-miR-5110, mmu-miR-466m-3p, mmu-miR-692, mmu-miR-339-5p, mmu-miR-343, mmu-miR-1950,
mmu-miR-676-3p, mmu-miR-297b-3p, mmu-miR-3969, mmu-miR-466p-3p, mmu-miR-574-5p, mmu-miR-212-3p, mmu-miR-146a-5p, mmu-miR-3110-3p, mmu-miR-466b-3p, mmu-miR-466k, mmu-miR-758-3p, mmu-miR-1192, mmu-miR-205-5p, mmu-miR-22-3p, mmu-miR-15a-5p, mmu-miR-149-5p, mmu-miR-466c-3p, mmu-miR-208a-5p, mmu-miR-450b-3p, mmu-miR-669n, mmu-miR-216a-5p, mmu-miR-883a-5p, mmu-miR-1190, mmu-miR-672-5p, mmu-miR-411-3p,
mmu-miR-665-3p, mmu-miR-466e-3p, mmu-miR-125b-1-3p, mmu-miR-30d-5p, mmu-miR-1896, mmu-miR-30b-5p, mmu-miR-674-5p, mmu-miR-3097-5p
